# RORA-AS1

Organism: Homo sapiens
Source: Enrichr library lncHUB lncRNA Co-Expression
Set type: genes whose expression correlates most with the named gene across public RNA-seq samples
Resource: https://amp.pharm.mssm.edu/lnchub/

Genes (100):
- ABCA5 (ATP binding cassette subfamily A member 5)
- ACTR3C (actin related protein 3C)
- ADAM20 (ADAM metallopeptidase domain 20)
- AGO3 (argonaute RISC catalytic component 3)
- ANKAR (ankyrin and armadillo repeat containing)
- ANKRD36 (ankyrin repeat domain 36)
- ANKRD36B (ankyrin repeat domain 36B)
- ANKRD36C (ankyrin repeat domain 36C)
- ANKRD61 (ankyrin repeat domain 61)
- ATM (ATM serine/threonine kinase)
- BDP1 (BDP1 general transcription factor IIIB subunit)
- BLTP1 (bridge-like lipid transfer protein family member 1)
- BRWD1 (bromodomain and WD repeat domain containing 1)
- C11orf65 (chromosome 11 open reading frame 65)
- C6orf163 (chromosome 6 open reading frame 163)
- CARF (calcium responsive transcription factor)
- CC2D2B (coiled-coil and C2 domain containing 2B)
- CCDC7 (coiled-coil domain containing 7)
- CCNH (cyclin H)
- CD160 (CD160 molecule)
- CENPC (centromere protein C)
- CHD9 (chromodomain helicase DNA binding protein 9)
- DENND4A (DENN domain containing 4A)
- DNAJB14 (DnaJ heat shock protein family (Hsp40) member B14)
- GCNT7 (glucosaminyl (N-acetyl) transferase family member 7)
- GLIPR1L1 (GLIPR1 like 1)
- GPR135 (G protein-coupled receptor 135)
- GPR52 (G protein-coupled receptor 52)
- HAPSTR1 (HUWE1 associated protein modifying stress responses)
- HMBOX1 (homeobox containing 1)
- IL5 (interleukin 5)
- INO80D (INO80 complex subunit D)
- KIAA0825 (KIAA0825)
- KMT2C (lysine methyltransferase 2C)
- LIN7C (lin-7 cell polarity scaffold C)
- MAP3K2 (mitogen-activated protein kinase kinase kinase 2)
- MBD5 (methyl-CpG binding domain protein 5)
- MLYCD (malonyl-CoA decarboxylase)
- MON2 (MON2 regulator of endosome-to-Golgi trafficking)
- N4BP2L2 (NEDD4 binding protein 2 like 2)
- NFAT5 (nuclear factor of activated T cells 5)
- NHLRC2 (NHL repeat containing 2)
- NKTR (natural killer cell triggering receptor)
- NOTCH2NLA (notch 2 N-terminal like A)
- NUDT13 (nudix hydrolase 13)
- OCLM
- OR1L6 (olfactory receptor family 1 subfamily L member 6)
- PBOV1 (prostate and breast cancer overexpressed 1)
- PCBD2 (pterin-4 alpha-carbinolamine dehydratase 2)
- PGGT1B (protein geranylgeranyltransferase type I subunit beta)
- PHC3 (polyhomeotic homolog 3)
- PLEKHA3 (pleckstrin homology domain containing A3)
- POLK (DNA polymerase kappa)
- POU5F2 (POU domain class 5, transcription factor 2)
- PURA (purine rich element binding protein A)
- PUS10 (pseudouridine synthase 10)
- RC3H1 (ring finger and CCCH-type domains 1)
- RORA (RAR related orphan receptor A)
- SHPRH (SNF2 histone linker PHD RING helicase)
- SMIM8 (small integral membrane protein 8)
- SPATA31G1 (SPATA31 subfamily G member 1)
- SPDYE1 (speedy/RINGO cell cycle regulator family member E1)
- SPDYE16 (speedy/RINGO cell cycle regulator family member E16)
- SPDYE5 (speedy/RINGO cell cycle regulator family member E5)
- SPMIP2 (sperm microtubule inner protein 2)
- SREK1 (splicing regulatory glutamic acid and lysine rich protein 1)
- SUMO4 (small ubiquitin like modifier 4)
- TAS2R13 (taste 2 receptor member 13)
- TAS2R19 (taste 2 receptor member 19)
- TAS2R20 (taste 2 receptor member 20)
- TAS2R3 (taste 2 receptor member 3)
- TAS2R30 (taste 2 receptor member 30)
- TAS2R31 (taste 2 receptor member 31)
- TAS2R4 (taste 2 receptor member 4)
- TAS2R46 (taste 2 receptor member 46)
- TAS2R50 (taste 2 receptor member 50)
- TMEM161B (transmembrane protein 161B)
- TNRC6B (trinucleotide repeat containing adaptor 6B)
- TYW5 (tRNA-yW synthesizing protein 5)
- UBN2 (ubinuclein 2)
- USP45 (ubiquitin specific peptidase 45)
- VPS13A (vacuolar protein sorting 13 homolog A)
- VPS13C (vacuolar protein sorting 13 homolog C)
- YAF2 (YY1 associated factor 2)
- ZBTB20 (zinc finger and BTB domain containing 20)
- ZBTB25 (zinc finger and BTB domain containing 25)
- ZBTB37 (zinc finger and BTB domain containing 37)
- ZC3H6 (zinc finger CCCH-type containing 6)
- ZNF141 (zinc finger protein 141)
- ZNF280D (zinc finger protein 280D)
- ZNF451 (zinc finger protein 451)
- ZNF460 (zinc finger protein 460)
- ZNF483 (zinc finger protein 483)
- ZNF484 (zinc finger protein 484)
- ZNF546 (zinc finger protein 546)
- ZNF717 (zinc finger protein 717)
- ZNF780B (zinc finger protein 780B)
- ZNF782 (zinc finger protein 782)
- ZNF852 (zinc finger protein 852)
- ZNF891 (zinc finger protein 891)
